Organism: Homo sapiens
Source: Harmonizome dataset CCLE Cell Line Gene CNV Profiles
Set type: cell line
Association: gene-cell line associations by copy number variation of gene across cell lines
Measurement: copy number variation by microarray

High copy number (829):
EXTL3 FZD3 INTS9 MIR4288 HMBOX1 SPTBN5 SYTL5 MIR3199-1 MIR3199-2 PITPNB TTC28-AS1 LOC100128714 MIR3909 TOM1 HMGXB4 GFRAL FBXO16 ESCO2 PBK MN1 RAI14 MIR4287 NUGGC SCARA5 LEPROTL1
MBOAT4 DCTN6 RBPMS-AS1 SARAF MIR3148 DUSP4 RBPMS ACSM1 PNOC ZNF395 LINC01106 ELP3 HMOX1 PCDH7 MCM5 CHRNA2 SCARA3 CCDC25 MIR3622A MIR3622B STMN4 TRIM35 PTK2B PRR5 PARD6G-AS1
PARD6G KIF13B LINC02209 MIR221 MIR222 CEP170 PHKB DUOX2 CLU LOC100130539 ADNP2 LINC00589 LOC643486 ZNF485 ZNF32-AS1 ZNF32-AS2 ZNF32-AS3 ZNF32 RPGR OTC HNRNPA3P1 TPST1 ADAMTS7P1 GOLGA6L10 CRYBB2
CRYBB3 LMTK1 TTC28 CYP4F35P ANKRD20A5P LOC100129345 KIAA1671 LOC100128531 LHFPL7 PIK3R3 PIWIL3 TOP1P2 MC5R H2AP MIAT CRYBA4 MIR548J PIP4K2A LOC644669 OTUD5 TFE3 CCDC120 PRAF2 KCND1 GPKOW
WDR45 GRIPAP1 DUSP21 GNAT3 SRPX RNY4 KRABD4 LINC00840 LINC00619 IRGM ZNF239 LINC00841 ZNF487 TBX22 MIR548M TENT5D SEMA3C POTEC CXADRP3 MAOB NDP MAOA MIR3156-2 MAGI2-AS3 ZNF519
TAF9B HGF SGSM1 LINC00839 SEH1L PSMG2 PTPN2 CEP192 RNMT CEP76 MIMS1 MIR4526 LDLRAD4-AS1 MIR5190 CSGALNACT2 FXYD4 HNRNPF ASPHD2 TFIP11 HPS4 SRRD SLC35A2 FTSJ1 TIMM17B SLC38A5
PIM2 ERAS PRICKLE3 PLP2 PCSK1N SYP MAGIX PORCN PQBP1 LINC01281 RASGEF1A MIR5100 BMS1 PRR5-ARHGAP8 SPIRE1 ZNF37BP PPP1R2C NYX GPR82 LOC100132831 GPR34 USP20 GNAI1 ISX ATP7A
MAGT1 PGAM4 CYSLTR1 GPR174 PGK1 COX7B LPAR4 RTL3 P2RY10 ITM2A MIR4328 DIPK2B MC2R CRYBB1 TPST2 XAGE5 SPANXN5 GAGE7 EBP GAGE12C SUV39H1 GAGE5 GAGE1 GAGE2C GAGE6
GAGE2E GAGE4 GAGE2B PPP1R3F FOXP3 GATA1 GAGE2A WAS GAGE12J GAGE12B GAGE12G GAGE12F GAGE12H GAGE12E RBM3 GAGE13 HDAC6 GAGE12D GAGE2D GAGE8 GLOD5 TBC1D25 GAGE12I WDR13 MID1IP1
FUNDC1 NUDT11 DGKK SSX5 PAGE1 NUDT10 ZNF81 CHST7 DIAPH2 SEZ6L ZNF33B CD36 MAGI2-AS2 GRK3 ERBB3 RYR2 EPHX2 DDX3X USP9X CASK TGIF2LX LDLRAD4 COLEC12 LINC00470 XAGE3
SSX3 CCDC22 SSX1 GSPT2 MAGED1 BMP15 CCNB3 AKAP4 PAGE4 LINC01545 RGN RP2 CXXC1P1 ZNF674-AS1 UXT-AS1 UXT SLC9A7 METTL4 CBX3P2 NDC80 SEMA3E EMILIN2 SFTPA1 ANKRD30B EFHC2
FAM133A NAP1L3 CPXCR1 IGLL3P MBD5 PCLO CRYBB2P1 TYMS TYMSOS CLUL1 LOC727896 LPIN2 ZNF630 ZNF182 TTC3P1 MAGEE2 MAGEE1 ADCYAP1 KDM5C GPR173 TSPYL2 FGF16 CACNA1F MIR362 MIR660
MIR500B MIR188 MIR500A MIR532 MIR502 MIR501 USP27X-DT USP27X SEMA3D SEMA3A RBM10 NDUFB11 USP11 CDK16 ZNF157 SNORA11C INE1 UBA1 JADE3 MIR4769 ARAF TIMP1 ZNF41 CFP ELK1
ZNF674 SSX7 SSX8P HMGN5 BRWD3 SH3BGRL CXorf38 MED14 ATP6AP2 MPC1L BCOR KLHL4 DLGAP1-AS5 YES1 RLIM CACNA2D1 RPS26P11 PBDC1 PABPC1L2B SMC1A IQSEC2 HSD17B10 RIBC1 SLC25A33 SHROOM4
CLCN5 SYN1 CETN1 RET NAP1L6P GRAPL PABPC1L2A ENOSF1 MIR548AI KDM6A DLGAP1-AS3 MYOM1 NAP1L2 CDX4 MIR374B MIR374C ZCCHC13 MIR374A MIR421 MIR545 XIST RTL5 ERCC6L FLJ44635 PIN4
ABCB7 SMCHD1 LRP5L SLC39A2 METTL17 RNASE2 USP25 RPS6KA6 POU3F4 MYO18B CYLC1 MIR384 MYL12B MYL12A RPS4X MAP2K4P1 JPX SLC16A2 NALF2 MIRLET7F2 MIR98 PJA1 DLGAP1-AS1 TGIF1 CENPI
TIMM8A DRP2 CSTF2 TAF7L LINGO2 CHM LOC441666 HDX NEXMIF ZDHHC15 PHKA1 CITED1 SSX6P NHSL2 OGT GCNA CXCR3 INGX FTX GLA HNRNPH2 NOX1 SRPX2 TNMD SYTL4
ARAP2 MRPS23 RPA4 CUEDC1 GPRASP3 ARMCX5 ARMCX5-GPRASP2 TMSB15A NXF4 GPRASP2 GPRASP1 HDAC8 TEX11 DLG3 GDPD2 NLGN3 MED12 SNX12 ZMYM3 IL2RG GJB1 NONO ITGB1BP2 CXorf65 FOXO4
TSIX TAF1 LINC00891 LOC100132741 P2RY4 AWAT1 PDZD11 HUWE1 ARR3 RAB41 TSPAN7 SRSF1 VEZF1 ARMCX6 ARMCX1 RPL36A ARMCX4 RPL36A-HNRNPH2 BTK TSPAN6 MIR548AN DLGAP1 BEX5 TCEAL6 NXF5
ZMAT1 TCEAL2 RAB40AL LINC00630 NBAS KIF4A EFNB1 PCDH11X LPO MPO EPX MKS1 MSX2P1 OR4D2 OR4D1 DYNLL2 SUPT4H1 MIR142 MIR4736 TSPOAP1 ARMCX2 ARMCX3 PCDH19 BEX1 PLAA
TEK OTUD6A MIR676 AWAT2 DACH2 ZNF711 POF1B UBE2DNL LRRC19 SLC7A3 CHIC1 DGAT2L6 FAM120C PABPC5 TSPOAP1-AS1 REXO6P EQTN NXF3 MTARC2 SVEP1 CIDEA IFT74 C9orf72 IFNK STARD8
EDA2R YIPF6 EDA XRCC6P5 XKRX HSF5 RNF43 SEPTIN4 MTMR4 FRMD8P1 LAS1L ZC3H12B MIR1468 ASB12 AMER1 C18orf61 APOOL PRELID3A AFG3L2 TUBB6 UBQLN2 AR PHF8 BEX4 MTMR8
SATL1 ZXDB MOB3B CAAP1 OPHN1 IGBP1 NAPG WNK3 RRAGB APCDD1 MPPE1 TRMT2B ARL13A ARFGAP1 MIR4326 FLJ16779 YTHDF1 TEX14 HEPH RAD51C ZC4H2 ARHGEF9 CHMP1B TXNDC2 VAPA
BIRC7 MIR3196 NKAIN4 TCEAL8 TCEAL5 RAB31 FGGY MIR4267 ZXDA UPRT IMPA2 COL20A1 UQCRBP1 PAGE3 FOXR2 USP51 MTRNR2L10 PAGE5 VCF2 ITIH6 KLF8 MIR4536-1 MAGEH1 KRTAP19-3 KRTAP19-1
KRTAP19-2 KRTAP19-5 KRTAP19-4 KRTAP13-4 KRTAP15-1 KRTAP13-3 MIR223 PIEZO2 PPP4R1 TWSG1 RALBP1 GRIK1-AS1 TMEM35A MIR3976 MIR3976HG SMG8 RNASE3 SPIN4 TMEM200C KRTAP13-1 SPACA5B MIR4327 KRTAP23-1 KRTAP27-1 KRTAP13-2
KRTAP26-1 LINC00307 KRTAP25-1 KRTAP24-1 CLDN8 PAGE2B SNORA11 MAGED2 TSR2 FGD1 ZNF410 ENTPD5 FAM161B GSTT4 KRTAP6-3 KRTAP20-1 GNAL KRTAP20-4 KRTAP22-1 KRTAP22-2 KRTAP6-1 KRTAP6-2 KRTAP21-3 C3orf22 TXNRD3
CA4 KRTAP20-3 KRTAP20-2 KRTAP19-7 KRTAP19-6 KRTAP21-1 KRTAP21-2 KRTAP11-1 CHST13 UROC1 CFAP100 ZXDC PPM1E KRTAP8-1 KRTAP7-1 KRTAP19-8 VSIG4 PARGP1 PARG LRRC30 MIR4729 YPEL2 PRR11 MIR301A MIR454
GDPD1 SKA2 AKAIN1 LINC00526 LINC00667 ZBTB14 PALLD EPB41L3 KLF15 FAAH2 NDUFV2 CLDN17 SPACA5 ANKRD12 LAMA1 ALAS2 PFKFB1 TRO LINC00668 GNL3L PTGR2 MIR4505 MB21D2 BBOF1 ALDH6A1
SCARNA20 RNASE2CP LINC00159 MIS18A SOD1 GRIK1-AS2 PTRH2 LINC00161 DHX40 SPIN3 SCAF4 LINC01387 LINC00113 TBX2 PAGE2 APEX2 MIR4317 PNMA1 MIR4737 RNFT1 WFDC21P MIR4759 ADAMTS5 LOC653653 ANXA10
CHCT1 TBC1D3P1-DHX40P1 LINC00189 BACH1 MALL NPHP1 ESCO1 RAB12 MTCL1 CLTC GRIK1 HEMK2 MIR320C1 DDX60L LINC01278 RIOX1 ARHGAP28 SLC10A1 CCT8 MAP3K7CL USP16 LTN1 RWDD2B ACOT6 PPM1D
LINC02875 LINC00314 CCDC177 HEATR6 TBX4 DDX60 GREB1L MSN NACA2 ABHD3 ZFYVE1 DCAF4 SNRPD1 MTLN LOC100507334 TTC9 MED6 ADAM20 ADAM20P1 ADAM21 SYNJ2BP MAP3K9 RBM25 CCDC196 GARIN2
ERH HCG22 SRSF5 LOC100289511 SUSD6 COX16 ADAM21P1 SYNJ2BP-COX16 L3MBTL4 SPIN2B SLC8A3 SMOC1 PAPLN ACOT4 NRG3 PSEN1 GALNT16 SNRPD3 LRRC75B DNAL1 INTS2 COQ6 MIDEAS USP32 TANC2
APPBP2 ATP6V1D GUCD1 TBC1D3P2 MARCHF10 LOC100192426 DCAF5 PCNX1 EIF2S1 PLEK2 SNORD56B LOC145474 SLC39A9 TMEM229B POM121L10P BCRP3 NUMB EXD2 PLEKHD1 DPF3 GGT1 RPS6KB1 BRIP1 MED13 EFCAB3
PALS1 SPIN2A MIR4708 FUT8-AS1

Low copy number (610):
KCTD16 CSAG1 LINC00989 MNX1-AS1 MNX1 LOC285889 RNF32 LINC00244 RNF32-DT LMBR1 UBE3C KRABD3 ZNF467 ZNF212 ZNF746 SSPOP ZNF783 ZNF777 ZNF786 ZNF425 C7orf33 RARRES2 LINC00996 ZNF775 REPIN1
LOC728743 ZNF398 GIMAP6 GIMAP7 ZBED10P LRRC61 GIMAP8 GIMAP4 GIMAP1 GIMAP5 GIMAP1-GIMAP5 TMEM176B TMEM176A GIMAP2 KCNH2 CRYGN MIR3907 WDR86-AS1 ABCB8 ASIC3 GBX1 WDR86 CNPY1 TMUB1 ACTR3C
RHEB GALNT11 SMARCD3 ABCF2 ASB10 MIR671 CHPF2 PRKAG2-AS1 SHH EN2 FABP5P3 LINC01003 INSIG1 PAXIP1-DT HTR5A-AS1 DSCR4 DSCR8 DSCR10 PDIA4 LPAR2 GMIP ATP13A1 ZNF101 PBX4 LINC00663
ZNF506 ZNF253 ZNF682 CBR1 SETD4 CHAF1B MORC3 CBR3 PIGP VPS26C DSCR9 SIM2 TTC3 GET1 HMGN1 SH3BGR BRWD1-AS1 B3GALT5-AS1 GALNTL5 ATG9B ZNF484 HTR5A TEKT5 MIR548F4 ST7
COL26A1 DYRK1A GABRB3 EEF2K AGAP3 ZNF282 LOC155060 AOC1 CUL1 XRCC2 FASTK NUB1 PAXIP1-AS2 PAXIP1 ACTR3B LINC00114 CNTNAP2 ZNF93 ZNF486 PSMG1 LCA5L BRWD1 IGSF5 B3GALT5 RIPPLY3
MIR1278 RO60 GLRX2 B3GALT2 FAM110C NOM1 ZNF767P SOCS6 DIP2C SH3KBP1 ZNF100 TMEM154 ZNF493 LOC641367 LINC00664 ATP6V0E2 ETS2 KCNJ6 CDK5 SLC4A2 MIR1270 ZNF708 ZNF90 ZNF430 MIR802
DSCAM-AS1 MIR4760 CPNE4 FSIP1 PCP4 UCHL5 KCNJ15 PITRM1-AS1 ZNF431 ZNF714 HAVCR1P1 ATRX ZNF681 ZNF726 ZNF724 ZNF43 ZNF91 MIR548AJ2 ATP6V0E2-AS1 ZNF862 ZNF738 LOC100133286 TRIM49 ZNF85 ZNF626
NOS3 ZNF676 ZNF729 ZNF98 GOLGA2P9 ZNF492 ZNF208 KLF6 HDAC9 ZNF254 ZNF728 KMT2C PITRM1 HLCS LINC00323 MIR3197 PLAC4 BACE2 MX2 DSCAM-IT1 LINC00200 LARP4B GTPBP4 IDI2 IDI1
IDI2-AS1 EZH2 ADARB2-AS1 LINC00700 TBL1XR1 ZNF99 MIR5699 DIP2C-AS1 RBM33 RIPK4 LINC00111 PFKP CABYR TTC39C MIR320C2 ZNF675 RPSA2 LINC00907 MX1 RMC1 NPC1 ANKRD29 HRH4 IMPACT OSBPL1A
PTCHD1-AS DOP1B LINC00479 ERG SS18 PSMA8 RIOK3 OR4F5 PRDM15 LINC00112 BAGE FAM3B WDR37 HYDIN LAMA3 LMO7 ZMYND11 AQP4 PCAT18 PRKAG2 MIR100HG CBR3-AS1 TAF4B ADORA2A-AS1 GPC6
ZNF595 AQP4-AS1 GPC5 LOC729950 LINC00701 PRKCI LOC100128164 SAMD7 LRRC34 SEC62 MYNN ACTRT3 ZNF257 ZNF718 MIR302F DSC2 DSC1 GPR160 LRRC31 TERC CLDN11 PHC3 KCTD1 DSC3 LOC100652770
SKIL LRRIQ4 ZNF429 TMPRSS2 DSG1 DSG2 SLC7A14 SOX14 CLDN18 DBR1 A4GNT MIR569 SLC2A2 TUBBP5 RASA2 GRK7 RNF7 EIF5A2 DSG3 DSG4 DSCAM CLDN14 ZNF14 ZNF521 ZNF737
PRR23B PRR23A FOXL2NB FOXL2 RPL22L1 MRAS ESYT3 PISRT1 TRIM42 BPESC1 ATP1B3 PXYLP1 CDH2 XRN1 ATR LOC286083 C2CD2 GHSR CHST9 PGBD5 TMEM212 MRPS22 COPB2 RBP2 RBP1
NME9 ARMC8 PIK3CB PRR23C POMZP3 LOC100133091 ECT2 TDRP CEP70 CLN8 MIR596 SPSB4 LOC100507389 PAQR9 SLC25A36 NCEH1 TNFSF10 TRPC1 LOC100289361 GK5 NKAIN2 CAPN9 C1orf198 CHST2 NMNAT3
FAIM GABRG3 SLITRK3 SLC9A9-AS1 DYRK2 MIR551B DIPK2A PLS1 ADCY8 MIR3913-1 CCT2 MIR3913-2 LRRC10 TTC13 MIR1182 ARV1 FAM89A IL20RB AGT RAP2B AUTS2 B3GALNT1 CAND1 ARL14 LYZ
MIR1279 YEATS4 USP30-AS1 FAM138A HPS3 HLTF-AS1 GYG1 HLTF CP TRIM59 SMC4 SCARNA7 C3orf80 MIR16-2 MIR15B U2SURP LOC100507537 DHX36 SSR3 TIPARP TIPARP-AS1 PA2G4P4 LINC00881 ROBO2 COG2
LINC02877 LRRC77P PDCD10 LXN GFM1 ALKBH2 IFT80 OTOL1 SPTSSB NMD3 AGTR1 CCNL1 SLC33A1 ARHGEF26 CPSF6 MOXD1 FBXO25 USP30 PTPRB PLCH1 BCHE GOLIM4 MIR548AQ CPA3 IL12A
MIR3919 MSL2 MLF1 LOC100507250 SLC35E3 KPNA4 GPR149 RAP1B SNORA70G SNX29 KCNMB4 SI SLC35G2 NCK1 ARHGEF26-AS1 KCNAB1-AS2 PLD1 LEKR1 LINC00880 BEST3 TNIK SHOX2 SERPINI2 ZBBX SERPINI1
FOXN4 UNG KCTD10 SLC66A1LP PTX3 CNOT2 ZNF596 SIAH2 ERICH6 PLSCR2 PLSCR4 GMPS P2RY1 SPATA16 PLSCR5 TM4SF1 TM4SF18 DAO SVOP WWTR1-AS1 TM4SF4 TSC22D2 EIF2A SERP1 ZIC4
ZIC1 AMOTL2 MIR4788 ANAPC13 KY CEP63 CPM NUP107 MDM2 PPP2R3A DLGAP2 MTMR1 MME KCNAB1-AS1 NTM MISO1 WDR49 MFSD1 RARRES1 CLRN1 MMAB UBE3B HVCN1 TCTN1 ISCU
FICD SART3 SELPLG TMEM119 CORO1C LOC646903 GIT2 ANKUB1 COMMD2 PFN2 THAP2 ZFC3H1 IFNG IL26 CPB1 TFDP2 PCOLCE2 ARHGEF10 PAH LINC00485 ANAPC7 RAD9B ARPC3 ATP2A2 GPN3
FAM216A VPS29 MTM1 SUCNR1 AADACP1 HMGB3 SAXO6 IL22 LINC00886 IFT81 ANKRD13A C12orf76 GNPTAB PLOD2 GPR171 MVK ASCL1 BAGE3 BAGE4 BAGE2 APPL2 MIR4497 NOPCHAP1 VMA21 MIR4330
GPR50 FAM222A-AS1 FAM222A TMEM263 PPTC7 CRY1 RIC8B TCHP ZBTB38 SSH1 WWTR1 PTPRR MAGEA8 FAABTP TBC1D15 MRS2P2 TSPAN8 C12orf75 MIR2114 DRAM1 SYCP3 AADACL2 IGSF10 CD99L2 RAB3IP
HCFC2 CLRN1-AS1 GPR87 TCP11L2 TRPV4 PLSCR1 MTERF2 RPL23AP53 LOC100505978 GLTP RNF13 POP1 EOLA2-DT TPTE RAB21 SPIC WASHC3 IGF1 MIR5186 TRHDE-AS1 IDS UQCC6 HSP90B1 TDG MIR3652
NFYB GLT8D2 NT5DC3 C12orf42 VEPH1 P2RY13 MIR4789 TRAPPC12 WASHC4 CKAP4

Gene set: U2OS
